Organism: Caenorhabditis elegans
Source: WormEnrichr library Anatomic Associations WormBase 2018
Set type: genes associated with an anatomical structure

Genes (308):
acc-1 acc-2 ace-2 ace-3 acp-2 acr-15 acr-2 acr-23 add-1 aha-1 alr-1 amx-1 ani-1 ari-1.1 arl-13 arl-6 arrd-4 asic-1 ast-1 bra-1 C03A3.3 C15C8.4 C33A12.4 cam-1 cank-26
cct-2 cct-4 ceh-13 ceh-14 ceh-19 ceh-43 cfi-1 chdp-1 che-2 che-7 chhy-1 cho-1 clc-6 clec-38 clhm-1 cnx-1 coel-1 cog-1 coq-8 cor-1 crim-1 cst-1 cst-2 daf-1 daf-25
daf-28 dcar-1 deg-1 deg-3 degt-1 dgn-1 dhc-3 djr-1.2 dkf-1 dkf-2 dlk-1 dmsr-1 dop-1 dop-4 dop-5 dop-6 dsh-1 dyf-11 dyf-2 dyf-3 dyn-1 eat-20 eat-4 egl-13 egl-2
egl-36 egl-4 egl-43 egl-47 egl-5 elp-1 elpc-1 eol-1 exc-9 flp-10 flp-11 flp-12 flp-15 flp-2 flp-20 flp-22 flp-3 flp-4 flp-7 fmi-1 frpr-18 fut-1 gab-1 gcy-12 gcy-17
gcy-25 gcy-32 gcy-33 glb-5 glp-1 glr-1 glr-2 goa-1 gpa-1 gpa-10 gpa-13 gpa-14 gpa-15 gpa-16 gpa-2 gpa-3 gpa-6 gpa-8 gpa-9 gpc-1 gpla-1 hasp-1 hlh-14 hlh-29 ida-1
ift-81 inx-11 inx-13 inx-19 inx-3 inx-7 inx-8 inx-9 itr-1 jbts-14 K07C11.10 kal-1 kel-8 kqt-1 kqt-3 kvs-4 lad-2 lgc-12 lgc-37 lgc-55 lgc-57 lin-11 lin-14 lin-17 lin-32
lin-4 lite-1 mab-21 mab-23 mab-7 mab-9 maph-9 mapk-15 max-2 mec-1 mec-10 mec-12 mec-17 mec-18 mec-19 mec-2 mec-3 mec-4 mec-6 mec-7 mig-10 mig-2 mir-124 mir-241 mks-5
mnm-2 mps-1 mps-3 mps-4 mpz-1 mtd-1 myrf-1 ncam-1 nck-1 ncr-1 ncs-1 ncs-7 ncx-5 nekl-1 nhr-83 nid-1 nipi-3 nlp-1 nlp-13 nlp-14 nlp-69 nlp-7 nmr-1 nob-1 nphp-1
nphp-2 nphp-4 npr-1 npr-17 npr-2 npr-4 npr-5 nssp-76 ntr-1 ntr-2 ocr-2 odr-4 odr-8 osm-10 osm-3 osm-9 pat-2 pat-4 pat-6 pdf-1 pdf-2 pdfr-1 pdl-1 peli-1 php-3
pkc-1 plr-1 pnc-1 poml-1 ppk-3 prde-1 ptl-1 ptrn-1 pxf-1 pxn-2 qui-1 R102.2 rab-6.1 rcan-1 rfip-1 rgs-3 rhgf-1 rhgf-2 rig-1 rig-6 rpm-1 sam-10 sax-7 seb-3 ser-1
ser-2 ser-3 sgk-1 shw-3 sid-3 snai-1 snet-1 snf-11 sng-1 spas-1 sra-39 sra-6 srab-12 srab-20 srb-6 srd-16 srh-18 srh-74 srp-2 str-33 svh-5 syg-2 tax-2 tax-6 tba-1
tba-9 tbb-4 tiam-1 tmc-1 toe-2 tol-1 tor-2 trak-1 trpa-1 tub-1 txdc-9 tyra-2 ugt-50 unc-103 unc-104 unc-17 unc-3 unc-32 unc-36 unc-47 unc-53 unc-6 unc-69 unc-7 unc-73
unc-8 unc-86 unc-9 vab-1 vab-15 Y55D5A.1 zig-5 zyg-8

Gene list: lumbar right ganglion neuron(WBbt:0005600)
